Phenotype: resistance to chemicals: decreased (2-dimethylaminoethyl chloride hydrochloride)
Species: Saccharomyces cerevisiae S288C
Database: Saccharomyces Genome Database phenotype annotations
Parent terms: is a resistance to chemicals: decreased

Genes whose perturbation gives this phenotype (1):
- REV3 (DNA-directed DNA polymerase): unspecified, classical genetics PMID:7035927
